notochord inner cell
Danio rerio, ZFIN single-gene phenotypes, by affected structure or process

Structural cell of notochord that contain one large fluid-filled intracellular vacuole that occupies most of the cell volume.

Identifier: ZFA:0005746
Synonyms: chordocytes
Parent terms: is a anatomical entity; is a structural cell; part of notochord
Aspect: zebrafish anatomy

Genes whose perturbation gives this phenotype (10):
- cavin1b (caveolae associated protein 1b): (collapsed) cavin1b<bns110/bns110> (EKW) ZDB-PUB-170627-10; (collapsed) cavin1b<uq7rp/uq7rp> ZDB-PUB-170627-11; (metaplastic) cavin1b<bns110/bns110>; pd1150Tg; pd1152Tg (EKW) ZDB-PUB-170627-10; 7 more
- col1a2 (collagen, type I, alpha 2): (has fewer parts of type notochord inner cell vacuole) col1a2<sa17981/sa17981> ZDB-PUB-180808-7; (morphology) col1a2<sa17981/sa17981> ZDB-PUB-180808-7
- copb2 (coat protein complex I subunit beta 2): (disorganized) copb2<b1327/b1327> (AB/TU) ZDB-PUB-210828-48
- dstyk (dual serine/threonine and tyrosine protein kinase): (disorganized) dstyk<cq75/cq75>; cq77Tg (AB) ZDB-PUB-200128-2; (vacuole broken) dstyk<pd1133/pd1133> ZDB-PUB-200130-13; (notochord cell vacuolation decreased process quality) dstyk<pd1133/pd1133> ZDB-PUB-200130-13; 22 more
- entpd5a (ectonucleoside triphosphate diphosphohydrolase 5a): (vacuole obtuse) entpd5a<hu3718/hu3718> ZDB-PUB-200130-13; (irregular spatial pattern) entpd5a<hu3718/hu3718> ZDB-PUB-200130-13
- nampt1 (nicotinamide phosphoribosyltransferase 1): (vacuolated) cz3331Tg + MO1-nampt1 ZDB-PUB-240430-8; (increased size) cz3331Tg + MO1-nampt1 ZDB-PUB-240430-8; (increased size) nampt1<t10pm/t10pm>; cz3331Tg + MO1-nampt1 ZDB-PUB-240430-8; 1 more
- ngs (notochord granular surface): (cytoplasm increased volume) ngs<la835-2Tg/la835-2Tg> ZDB-PUB-121121-35; (vesicle decreased size) ngs<la835-2Tg/la835-2Tg> ZDB-PUB-121121-35; (intermediate filament morphology) ngs<la835-2Tg/la835-2Tg> ZDB-PUB-121121-35; 3 more
- pcdh18a (protocadherin 18a): (circular) WT + MO2-pcdh18a + MO3-pcdh18a ZDB-PUB-200604-3
- ptk7a (protein tyrosine kinase 7a): (caveola spherical) ptk7a<udm400/udm400>; udm401Tg ZDB-PUB-241018-17; (desmosome malformed) ptk7a<udm400/udm400>; udm401Tg ZDB-PUB-241018-17; (increased volume) ptk7a<udm400/udm400>; udm401Tg ZDB-PUB-241018-17; 2 more
- vangl1 (VANGL planar cell polarity protein 1): (spheroid) WT + CRISPR1-vangl1 + CRISPR2-vangl1 ZDB-PUB-190907-3
